Organism: Xenopus tropicalis
Source: Gene Ontology annotations
Aspect: biological process
Evidence codes: IBA biological aspect of ancestor

Genes annotated directly (2):
- deptor (DEP domain containing MTOR interacting protein): involved in, IBA
- deptorl (DEP domain containing MTOR interacting protein like): involved in, IBA

GO term: negative regulation of TORC2 signaling
Any process that stops, prevents or reduces the frequency, rate or extent of TORC2 signaling.
Identifier: GO:1903940
Synonyms: down regulation of TORC2 signal transduction; down regulation of TORC2 signaling; down-regulation of TORC2 signal transduction; down-regulation of TORC2 signaling; downregulation of TORC2 signal transduction; downregulation of TORC2 signaling
Parent terms: is a negative regulation of TOR signaling; is a regulation of TORC2 signaling
Regulates: negatively regulates TORC2 signaling
